SOX8 (SRY-box transcription factor 8)
Homo sapiens, ChEA3, ARCHS4 co-expression library

Content: the 300 genes whose expression follows the factor's most closely across public RNA-seq samples

Co-expressed genes (300):
OLIG2 OLIG1 SCD5 PCDHGC3 CSPG5 BCAN MTSS2 C1QL1 TNR SMOC1 FAM181B PLEKHB1 GPRC5B KCNJ10 GFAP EPN2 HIP1R MEGF11 GALNT13 ADGRB1 TNK2 SLC22A17 ADCYAP1R1 PLXNB3 NDRG2
ZCCHC24 WSCD1 DAAM2 HTRA1 ZDHHC22 GPR37L1 DCLK2 PMP2 CADM4 KCNIP3 FXYD6 GABBR1 LRP4 THRA CLIP2 LHFPL3 NKAIN4 SYT11 MAPK8IP1 SEPTIN8 GPR17 OLFM2 NLGN3 COL20A1 NRXN2
LRIG1 SHD ARNT2 SEZ6L APOD BAALC B3GAT1 NEU4 HAPLN2 PHYHIPL CTNND2 DDR1 SDC3 GPM6B ABCA2 DNER NCAM1 ENHO ASIC4 FAM168A TSC22D4 APC2 SLAIN1 TTYH2 NLGN2
RTKN ATCAY QKI DSCAML1 C1QL2 PAQR6 CHADL ADORA1 GRIK3 KCNQ2 SLC6A1 NFIX ABAT DSCAM CRYAB RGMA LIMS2 LRRC4B GDF1 ARHGEF4 CA10 SHISA7 CLIP3 ATP6V0E2 ACAP3
SIRT2 ATP1A2 PDZD2 FAIM2 ADGRB2 SPOCK1 ASIC1 SPARCL1 FAM131B ATP1B2 MBP CARNS1 ITM2C MLC1 MAPT GNAO1 S100B PRR18 HIPK2 MARCKSL1 CNP PCDHGB2 VSTM2B ELFN2 BCAS1
DLL3 GDI1 FGF1 APLP1 TPPP ASTN1 CACNG7 TAFA5 EHD3 METRN CACNG4 LINGO1 IL17D COLGALT2 NACC2 PSD2 PCDH15 LMTK1 RAMP1 SHISA4 LGI3 NRCAM ZNF853 MOBP SEPTIN4
MT3 RND2 DENND5A TUBB4A PTPRZ1 RAB31 KCNJ9 ETV1 APBA2 KIF1A MOG KCNF1 ASPNAT SHC3 EXTL1 FA2H EVI5L RHBDL3 TMEM235 MTURN CERS1 DGCR2 NTRK2 CEND1 ZBTB47
TMEM59L PLPPR1 CADM2 TSPAN11 SLC25A23 PLEKHH1 PDZD4 CACNG5 CDK18 BRSK1 PIANP FEZ1 SCAMP5 AQP4 NCAN NFASC PSD PLPP4 CASKIN1 KCNIP1 GAL3ST1 CERCAM TMEM151A OMG TTBK1
JPH4 SCRG1 SOX2 STMN3 PHLPP1 DTNA ADAM22 TMEM278 DNAJB2 GRID1 VIPR2 JPH3 HCN2 DIPK1C IGSF21 KAZN CST3 AFAP1L2 FMNL2 GNG7 ADGRL1 SHC2 NDRG4 RNF112 CSPG4
PLP1 PALM DPP6 B4GALNT4 CDH20 PODXL2 VCAN SRCIN1 ADCY8 ANGPTL2 DLG4 HEY1 CORO2B MMD2 MAG SNPH TRIM9 PCDHGC4 FLRT1 TSPAN3 B4GAT1 SEPTIN3 MAP1A RUNDC3A APBB1
ADGRG1 ATN1 AGAP2 LMTK3 ARHGEF25 AGAP1 SMARCD3 CPLX1 MAPK8IP2 TMEM132E RIMS4 MYRF NYAP1 COBL KIF5A RGS11 PHLDB1 REEP2 ITPK1 TOM1L2 FYN NCDN PRKAR1B DLGAP1 TTYH1
HIP1 TSPAN7 GRIK5 CLSTN1 NCS1 SV2A MAPK8IP3 SLITRK3 NSMF PNMA8B FAM219A FBXL16 RTN3 BRSK2 SYN1 TCF12 CADM3 RAP1GAP RAP2A MTCL2 ATP9A TMEM179 CDC42EP4 LRP3 KHDRBS3
